# decreased ventral retina size

Organism: Mus musculus
Source: Mouse Genome Informatics, Mammalian Phenotype annotations of single-gene genotypes

decreasd size of the ventral portion of the retina

Genes whose perturbation gives this phenotype (3):
- Aldh1a3 (aldehyde dehydrogenase family 1, subfamily A3): Aldh1a3<tm1.1Pcn>/Aldh1a3<tm1.1Pcn> PMID:14623956
- Rdh10 (retinol dehydrogenase 10 (all-trans)): Rdh10<tm1.1Ics>/Rdh10<tm1.1Ics> PMID:21930923; Rdh10<tm2Ics>/Rdh10<tm2Ics> PMID:21930923
- Rxra (retinoid X receptor alpha): Rxra<tm1.1Pcn>/Rxra<tm1.1Pcn> PMID:19255444

Identifier: MP:0010707
Synonyms: short ventral retina; small ventral retina
Parent terms: is a abnormal retina morphology
